bladder carcinoma
Homo sapiens, Rat Genome Database disease ontology annotations

A urinary bladder cancer that has material basis in abnormally proliferating cells derives from epithelial cells.

Identifier: DOID:4007
Synonyms: carcinoma of bladder; carcinoma of urinary bladder; urinary bladder carcinoma
Parent terms: is a urinary bladder cancer; is a carcinoma
Child terms with annotated genes: bladder squamous cell carcinoma (1); bladder urothelial carcinoma (6)
Evidence codes: IAGP association of genotype and phenotype; IDA direct assay

Genes annotated directly (4):
- ATM (ATM serine/threonine kinase): IAGP from ClinVar PMID:25741868
- COL4A4 (collagen type IV alpha 4 chain): IAGP from ClinVar PMID:12028435
- MSH6 (mutS homolog 6): IAGP from ClinVar PMID:21056691; IAGP from ClinVar PMID:25741868
- PMF1 (polyamine modulated factor 1): disease progression, IDA PMID:22682992

Further genes annotated to more specific terms (7):
ACTL7A BIRC5 BIRC7 CA2 FGFR3 KDM6A PTEN
